Transcription factor: TET1 (tet methylcytosine dioxygenase 1)
Species: Homo sapiens
Database: ChEA3 tissue library, muscle
Content: genes co-expressed with the factor in samples of this tissue

Co-expressed genes (299):
KDM3A, ACVR2B, PRTG, TRIM71, ARID2, ZDBF2, WNK3, POU2F1, KIAA1958, SLC2A3, ARID3B, ZNF292, REST, FAM117B, CHD7, FIGN, MAP3K1, ASXL3, BRWD3, ZNF134, MLLT10, MAML3, FREM2, CBX5, ZNF608,
FGD6, ZBTB34, SYDE2, PFKFB4, KCNH7, KDM5B, ERBB4, SALL1, SLC2A1, ZNF124, KRT19, ARHGAP5, ARHGAP42, QSER1, LIX1, TJP1, PLEKHA8, STRBP, ZMYM2, RLF, RNMT, SINHCAF, CBL, PHF21A, MLLT3,
RNF38, ZNF254, AFF2, ADAMTS19, NIPBL, SENP1, SETD5, TANC2, NSUN7, PHF3, DIP2B, RSF1, DSP, CCDC141, TNKS, ZBTB10, ELAPOR2, N4BP2, LCORL, NR6A1, SLC2A14, DCP2, RFX3, CCKBR, ZBTB39,
ZNF792, RP11-98H4.1, SERPINB9, CDYL, BPTF, MPHOSPH9, CDK8, NSD3, RSBN1, ZNF516, ZNF12, NELL2, RP11-549A6.1, CSRNP3, SGPP2, FAM169A, HIC2, PBX3, CNOT1, PIAS1, CTTNBP2, NETO1, KDM2B, SMAD9, TBX20,
CCNT1, PDK3, GRIP1, GSK3B, SIN3A, TRIM33, ZKSCAN8, AFDN, ALMS1, ZNF521, RBFOX2, MED12L, SEC24B, ANKRD17, RCOR2, EPB41L5, PTPRD, ZNF614, DICER1, CTD-2339M3.1, DENND5B, FZD3, RUNX1T1, PANK3, GAPDHP49,
PHIP, ISL1, MSX2, KIF21A, ATF2, SKIDA1, HELZ, E2F5, EFNA3, LCOR, SALL4, CHRNA3, PHB1P2, CEP57, TRIM24, PRR14L, SP1, RALYL, OTOGL, KDM3B, AC080125.1, MXI1, PDK1, ACVR1B, PROX1,
ARL5B, VWDE, PHF21B, RP11-33B1.1, DDIT4, COX6CP13, BBX, ATP5MFP6, EMSY, TET2, RP11-255H23.2, ZNF606, DSC2, ABI2, RP11-556G22.1, EPO, POTEF, YEATS2, CXXC4, PKP2, DUSP16, KIF5C, SMARCC1, MED13L, RP11-753E22.3,
UBXN2B, ZNF649, KDM5A, KCNIP4, GTF3AP2, NSD1, SPECC1, RP11-576C12.1, DAB1, LRP6, NUDT4, RP11-300D11.3, FAM184A, ERC2, ECM1P2, DPP3P2, EPB41L3, DYRK2, RAB3IP, NF1, FGF11, SRSF12, RP11-98H4.4, KDM1A, KCNMB4,
H1-3, RBAK, CEP97, LRBA, C19orf67, SACK1B, MBTD1, RP6-149D17.1, ATF7IP, SLC39A10, HDAC1P2, RP11-415I12.2, OTX2, TBX5, ZNF652, ATXN2, NOL4L, CKAP5, SETD2, DNAJC6, INSIG2, ZNF627, SERINC5, PRICKLE1, OR5BH1P,
OR51B3P, KLRF2, AC021876.4, BRAF, MALT1, GGA2, CCNI, RP11-629O19.1, RP11-777F6.3, TF, C2orf72, SNAPC3, SLC22A7, IGF2BP1, NFXL1, BARX1, CACNA1D, CACNB2, RAB38, RAB20, RP11-846F4.10, ZNF644, EYA3, RPS26P21, CYP26A1,
ITSN1, FOXA3, CCNT2, TGIF2, HK2, DSG2, CTC-260E6.7, PUM1, ZNRF3, SUPT20H, ZNF160, ZNF436, TCF20, TAS2R15P, MCC, CCDC6, HCN4, USP51, SUDS3, GAN, TDRP, TCERG1, RYR2, FGA, RP11-349A22.2,
F2, UBXN7, ZNF609, LEF1, ZSWIM5, AC018865.11, ZKSCAN2, LMBR1, CTDSPL2, ZNF318, GRIN2A, MGA, SEMA6D, MAP3K9, RP11-180P8.4, OCLM, FAT3, FGG, GAD1, SNX27, CAND1, SGPL1, ZNF418, PCYT1B
